# meiotic spindle checkpoint signaling

Organism: Canis lupus familiaris
Source: Gene Ontology annotations
Aspect: biological process
Evidence codes: IEA electronic annotation

A signal transduction process that contributes to a cell cycle checkpoint that delays the metaphase/anaphase transition of a meiotic nuclear division until the spindle is correctly assembled and that the chromosomes are attached to the spindle.

Genes annotated directly (1):
- CHFR (checkpoint with forkhead and ring finger domains): involved in, IEA

Further genes annotated to more specific terms (1):
TTK

Identifier: GO:0044779
Synonyms: intracellular signal transduction involved in meiotic spindle checkpoint; intracellular signal transduction pathway involved in meiotic spindle checkpoint; intracellular signaling cascade involved in meiotic spindle checkpoint; intracellular signaling pathway involved in meiotic spindle checkpoint; meiotic spindle checkpoint
Parent terms: is a spindle checkpoint signaling; is a meiotic cell cycle checkpoint signaling; is a negative regulation of metaphase/anaphase transition of meiotic cell cycle
Child terms with annotated genes: meiotic spindle assembly checkpoint signaling (1)
